Set: STICKLER SYNDROME
Species: Homo sapiens
Database: Enrichr library ClinVar 2025
Set type: genes associated with a disease
Resource: https://www.ncbi.nlm.nih.gov/clinvar/

Genes (10):
- ALMS1 (ALMS1 centrosome and basal body associated protein)
- CDH23 (cadherin related 23)
- COL11A1 (collagen type XI alpha 1 chain)
- COL1A1 (collagen type I alpha 1 chain)
- COL2A1 (collagen type II alpha 1 chain)
- COL4A3 (collagen type IV alpha 3 chain)
- COL9A1 (collagen type IX alpha 1 chain)
- COL9A2 (collagen type IX alpha 2 chain)
- COL9A3 (collagen type IX alpha 3 chain)
- VCAN (versican)
